Gene list: hepatocellular carcinoma
Species: Homo sapiens
Database: Harmonizome dataset DISEASES Curated Gene-Disease Association Evidence Scores
Description: A primary malignant neoplasm of epithelial liver cells. It ranges from a well-differentiated tumor with EPITHELIAL CELLS indistinguishable from normal HEPATOCYTES to a poorly differentiated neoplasm. The cells may be uniform or markedly pleomorphic, or form GIANT CELLS. Several classification schemes have been suggested.. Tumors or cancer of the LIVER.|A malignant tumor that arises from hepatocytes. Hepatocellular carcinoma is relatively rare in the United States but very common in all African countries south of the Sahara and in Southeast Asia. Most cases are seen in patients over the age of 50 years, but this tumor can also occur in younger individuals and even in children. Hepatocellular carcinoma is more common in males than females and is associated with hepatitis B, hepatitis C, chronic alcohol abuse and cirrhosis. Serum elevation of alpha-fetoprotein occurs in a large percentage of patients with hepatocellular carcinoma. Grossly, hepatocellular carcinoma may present as a single mass, as multiple nodules, or as diffuse liver involvement. Microscopically, there is a wide range of differentiation from tumor to tumor (well differentiated to poorly differentiated tumors). Hepatocellular carcinomas quickly metastasize to regional lymph nodes and lung. The overall median survival of untreated liver cell carcinoma is about 4 months. The most effective treatment of hepatocellular carcinoma is complete resection of the tumor. Lately, an increasing number of tumors have been treated with liver transplantation. --2002|A malignant tumor that arises from hepatocytes. Hepatocellular carcinoma is relatively rare in the United States but very common in all African countries south of the Sahara and in Southeast Asia. Most cases are seen in patients over the age of 50 years, but this tumor can also occur in younger individuals and even in children. Hepatocellular carcinoma is more common in males than females and is associated with hepatitis B, hepatitis C, chronic alcohol abuse and cirrhosis. Serum elevation of alpha-fetoprotein occurs in a large percentage of patients with hepatocellular carcinoma. Grossly, hepatocellular carcinoma may present as a single mass, as multiple nodules, or as diffuse liver involvement. Microscopically, there is a wide range of differentiation from tumor to tumor (well differentiated to poorly differentiated tumors). Hepatocellular carcinomas quickly metastasize to regional lymph nodes and lung. The overall median survival of untreated liver cell carcinoma is about 4 months. The most effective treatment of hepatocellular carcinoma is complete resection of the tumor. Lately, an increasing number of tumors have been treated with liver transplantation. (Experimental Factor Ontology, EFO_0000182)
Set type: disease
Association: gene-disease associations by integrating evidence from manual literature curation
Measurement: association by literature curation

Genes (1):
- HYCC1 (hyccin PI4KA lipid kinase complex subunit 1)
